Organism: Caenorhabditis elegans
Source: WormEnrichr library GO Biological Process 2018
Set type: genes annotated to a Gene Ontology biological process

Genes (14):
- daf-18 (Phosphatidylinositol 3,4,5-trisphosphate 3-phosphatase and dual-specificity protein phosphatase daf-18)
- inpp-1 (Inositol polyphosphate-related phosphatase domain-containing protein)
- inpp-5K (Inositol polyphosphate 5-phosphatase)
- ipp-5 (inositol-polyphosphate 5-phosphatase;putative type I inositol 1,4,5-trisphosphate 5-phosphatase)
- mtm-1 (Phosphatidylinositol-3,5-bisphosphate 3-phosphatase mtm-1)
- mtm-3 (Phosphatidylinositol-3,5-bisphosphate 3-phosphatase MTMR3)
- ocrl-1 (Rho-GAP domain-containing protein)
- plpp-1.1 (Phosphatidic acid phosphatase type 2/haloperoxidase domain-containing protein)
- plpp-1.2 (Phosphatidic acid phosphatase type 2/haloperoxidase domain-containing protein;Phospholipid phosphatase homolog 1.2 homolog)
- plpp-1.3 (Phosphatidic acid phosphatase type 2/haloperoxidase domain-containing protein)
- plpr-1 (Phosphatidic acid phosphatase type 2/haloperoxidase domain-containing protein)
- sac-2 (Inositol phosphatase domain-containing protein;SAC domain-containing protein)
- sacm-1L (Phosphatidylinositol-3-phosphatase SAC1)
- unc-26 (Synaptojanin)

Set: phospholipid dephosphorylation (GO:0046839)
